infertility
Homo sapiens, Rat Genome Database disease ontology annotations

A reduced or absent capacity to reproduce.

Identifier: DOID:5223
Synonyms: male and female infertility; reproductive sterility; sterility; sub-fertility; subfertility
Parent terms: is a female reproductive system disease; is a male reproductive system disease
Child terms with annotated genes: male infertility (346); Female Infertility (73)
Further genes annotated only to more specific terms: 402
Evidence codes: EXP inferred from experiment; IAGP association of genotype and phenotype; ISO sequence orthology; ISS sequence or structural similarity

Genes annotated directly (21):
- ADAM7 (ADAM metallopeptidase domain 7): ISO PMID:26246218
- ADGRG2 (adhesion G protein-coupled receptor G2): IAGP from ClinVar PMID:25741868
- ATM (ATM serine/threonine kinase): ISO PMID:27895165; ISO PMID:28007901
- BRCA2 (BRCA2 DNA repair associated): ISO PMID:12754522
- CCDC39 (coiled-coil domain 39 molecular ruler complex subunit): IAGP from ClinVar PMID:16199547
- CDC23 (cell division cycle 23): ISS from MouseDO
- CDKN1B (cyclin dependent kinase inhibitor 1B): ISO PMID:30893315
- CFTR (CF transmembrane conductance regulator): IAGP from ClinVar PMID:10439967
- CSF1R (colony stimulating factor 1 receptor): ISO PMID:30249809
- DICER1 (dicer 1, ribonuclease III): ISO PMID:25525274
- DNAAF11 (dynein axonemal assembly factor 11): IAGP from ClinVar PMID:28492532
- DNAH11 (dynein axonemal heavy chain 11): IAGP from ClinVar PMID:25741868
- EHMT2 (euchromatic histone lysine methyltransferase 2): EXP from CTD PMID:25975992
- ESR1 (estrogen receptor 1): ISO PMID:24506075
- FANCA (FA complementation group A): ISO PMID:10915769
- FGFR1 (fibroblast growth factor receptor 1): IAGP from ClinVar PMID:25741868
- KL (klotho): EXP from CTD PMID:9363890
- LEPR (leptin receptor): EXP from CTD PMID:15093691 | treatment, ISO PMID:16284652
- NPHP4 (nephrocystin 4): IAGP from ClinVar PMID:12205563
- PTGER2 (prostaglandin E receptor 2): EXP from CTD PMID:10359563
- TTC19 (tetratricopeptide repeat domain 19): EXP from CTD PMID:21278747
